# central nervous system (part 3 of 8)

Organism: Mus musculus
Source: Alliance of Genome Resources curated wild-type expression
Aspect: anatomical structure
Further genes annotated only to more specific terms: 8210

Genes expressed here, continued:
- Sf1 (splicing factor 1): (TS17, RNA in situ) PMID:15618518; (TS21, RNA in situ) PMID:15618518
- Zfp1: (TS18, RNA in situ) PMID:15618518
- Cmbl: (TS22, RNA in situ) PMID:14681479
- Zmym4: (TS17, RNA in situ) PMID:15618518; (TS16, RNA in situ) PMID:15618518; 1 more
- Zfp467: (TS17, RNA in situ) PMID:15618518
- Wnt4 (WNT family member 4): (TS22, RNA in situ) PMID:14681479
- Hand1: (TS22, RNA in situ) PMID:14681479; (TS16, RNA in situ) PMID:15618518; 1 more
- Sbk1: (TS22, RNA in situ) PMID:14681479
- Stag2: (TS22, RNA in situ) PMID:14681479
- Nbn: (TS17, RNA in situ) PMID:15618518
- Pde6d: (TS22, RNA in situ) PMID:14681479
- Epha2: (TS23, RNA in situ) PMID:7609620
- Kansl2: (TS28, RNA in situ) PMID:15226823
- Msto1: (TS22, RNA in situ) PMID:14681479
- Hs6st1: (TS22, RNA in situ) PMID:14681479
- Plxnb2: (TS22, RNA in situ) PMID:14681479
- Asl: (TS22, RNA in situ) PMID:14681479
- Nr2e1: (TS22, RNA in situ) PMID:14681479; (TS27, RNA in situ) PMID:15618518; 1 more
- Insl5: (TS28, RNA in situ) PMID:15226823
- Sost: (TS19, knock-in reporter) PMID:23994639; (TS17, knock-in reporter) PMID:23994639
- Calr: (TS26, western) PMID:20015956; (TS25, western) PMID:20015956
- Bhlhe22: (TS22, RNA in situ) PMID:14681479; (TS27, RNA in situ) PMID:15618518
- Atoh8 (atonal bHLH transcription factor 8): (TS17, RNA in situ) PMID:15618518; (TS27, RNA in situ) PMID:15618518; 1 more
- Hoxc5: (TS20, RNA in situ) PMID:1976088; (TS17, RNA in situ) PMID:25922517; 1 more
- Pdhb: (TS22, RNA in situ) PMID:14681479
- Pigq: (TS22, RNA in situ) PMID:14681479
- Irx5: (TS21, RNA in situ) PMID:15618518; (TS27, RNA in situ) PMID:15618518
- Nkx2-5: (TS22, RNA in situ) PMID:14681479; (TS21, RNA in situ) PMID:41155247
- Smim11: (TS22, RNA in situ) PMID:14681479
- Riok2: (TS28, RNA in situ) PMID:15226823
- Mapk1: (TS22, RNA in situ) PMID:14681479; (TS28, RNA in situ) PMID:15226823
- Cp: (TS22, RNA in situ) PMID:14681479
- Zfp110: (TS17, RNA in situ) PMID:15618518
- Gsta4: (TS22, RNA in situ) PMID:14681479
- Kif5b: (TS22, RNA in situ) PMID:14681479
- Rnf2 (ring finger protein 2): (TS21, RNA in situ) PMID:15618518; (TS17, RNA in situ) PMID:15618518; 1 more
- Prkca: (TS22, RNA in situ) PMID:14681479; (TS24, RNA in situ) PMID:15226823
- Fstl1: (TS20, RNA in situ) PMID:17129766
- Akna: (TS22, RNA in situ) PMID:14681479
- Cdc25a: (TS17, RNA in situ) PMID:7635051
- Ptprf: (TS21, RT-PCR) PMID:7804149; (TS24, RNA in situ) PMID:9784606
- Zfp764: (TS17, RNA in situ) PMID:15618518
- Slc2a12: (TS22, RNA in situ) PMID:14681479
- Neurod4 (neurogenic differentiation 4): (TS22, RNA in situ) PMID:14681479; (TS21, RNA in situ) PMID:15618518; 3 more
- Atp6v0d1: (TS22, RNA in situ) PMID:14681479
- Sema5a: (TS22, RNA in situ) PMID:14681479
- Lhx9: (TS27, RNA in situ) PMID:15618518; (TS19, RNA in situ) PMID:9880598; 3 more
- Sox3: (TS15, RNA in situ) PMID:35950911; (TS22, RNA in situ) PMID:14681479; 1 more
- Adhfe1: (TS22, RNA in situ) PMID:14681479
- Mtmr7: (TS22, RNA in situ) PMID:14681479
- Glis1: (TS18, RNA in situ) PMID:15618518; (TS17, RNA in situ) PMID:15618518; 1 more
- Phrf1: (TS28, RNA in situ) PMID:15226823
- Atrx: (TS22, RNA in situ) PMID:14681479
- Pde4b: (TS22, RNA in situ) PMID:14681479
- 9130024F11Rik: (TS22, RNA in situ) PMID:14681479
- Coro7 (coronin 7): (TS26, RNA in situ) PMID:21130766
- Gps1: (TS28, RNA in situ) PMID:15226823
- Aurkaip1: (TS22, RNA in situ) PMID:14681479
- Lamp5 (lysosomal-associated membrane protein family, member 5): (TS28, RNA in situ) PMID:15226823
- Stk26: (TS22, RNA in situ) PMID:14681479
- Tomm70a: (TS22, RNA in situ) PMID:14681479
- Dct: (TS22, RNA in situ) PMID:14681479
- Dot1l: (TS15, knock-in reporter) PMID:18787701
- Ncan: (TS24, RNA in situ) PMID:21353194; (TS22, RNA in situ) PMID:21353194; 1 more
- Pde11a: (TS22, RNA in situ) PMID:14681479
- Nkx2-6: (TS18, RNA in situ) PMID:15618518; (TS17, RNA in situ) PMID:15618518
- Kremen1: (TS22, RNA in situ) PMID:14681479
- Hsd11b2: (TS22, RNA in situ) PMID:14681479
- Zmynd19: (TS17, RNA in situ) PMID:15618518
- Zfp319: (TS17, RNA in situ) PMID:15618518; (TS21, RNA in situ) PMID:15618518; 1 more
- Iars1 (isoleucyl-tRNA synthetase 1): (TS22, RNA in situ) PMID:14681479
- Zfr: (TS18, RNA in situ) PMID:15618518; (TS17, RNA in situ) PMID:15618518
- Rbpms: (TS28, RNA in situ) PMID:15226823; (TS24, RNA in situ) PMID:15226823
- Nr3c1: (TS17, RNA in situ) PMID:15618518; (TS21, RNA in situ) PMID:15618518; 1 more
- Gadd45g: (TS22, RNA in situ) PMID:14681479
- Prkaca: (TS22, RNA in situ) PMID:14681479
- Trib2: (TS22, RNA in situ) PMID:14681479
- Hsp90aa1: (TS28, RNA in situ) PMID:15226823
- Foxm1: (TS18, RNA in situ) PMID:15618518; (TS17, RNA in situ) PMID:15618518; 3 more
- Foxd1 (forkhead box D1): (TS27, RNA in situ) PMID:15618518; (TS22, RNA in situ) PMID:14681479; 1 more
- Lrig1: (TS22, RNA in situ) PMID:14681479; (TS17, RNA in situ) PMID:18848646
- Sox10: (TS27, RNA in situ) PMID:15618518; (TS20, knock-in reporter) PMID:11156606; 2 more
- Zfp558: (TS22, RNA in situ) PMID:14681479
- Sec11a: (TS22, RNA in situ) PMID:14681479
- Kdm5b: (TS17, RNA in situ) PMID:15618518; (TS16, RNA in situ) PMID:15618518; 1 more
- Zbtb5: (TS17, RNA in situ) PMID:15618518; (TS16, RNA in situ) PMID:15618518
- Amd1: (TS22, RNA in situ) PMID:14681479
- Csrp1: (TS22, RNA in situ) PMID:14681479
- Dkk2: (TS22, RNA in situ) PMID:14681479
- Bclaf1: (TS18, RNA in situ) PMID:15618518; (TS17, RNA in situ) PMID:15618518
- Marcksl1: (TS22, RNA in situ) PMID:14681479; (TS24, RNA in situ) PMID:15226823; 1 more
- Crb1: (TS22, RNA in situ) PMID:14681479
- Ndufs4: (TS22, RNA in situ) PMID:14681479
- Kdm8: (TS17, RNA in situ) PMID:15618518; (TS16, RNA in situ) PMID:15618518
- Neurog3 (neurogenin 3): (TS22, RNA in situ) PMID:14681479; (TS16, RNA in situ) PMID:15618518; 2 more
- Stat4: (TS17, RNA in situ) PMID:15618518
- Plcl1: (TS22, RNA in situ) PMID:14681479
- Rbm22: (TS16, RNA in situ) PMID:15618518; (TS17, RNA in situ) PMID:15618518
- Ywhae: (TS22, RNA in situ) PMID:14681479
- Fah: (TS22, RNA in situ) PMID:14681479
- Slc3a1: (TS22, RNA in situ) PMID:14681479
- Lrrc24: (TS17, RNA in situ) PMID:18848646
- Polr2h: (TS22, RNA in situ) PMID:14681479
- Hpgd: (TS22, RNA in situ) PMID:14681479
- Ift57: (TS15, RNA in situ) PMID:17027958; (TS17, RNA in situ) PMID:17027958
- Hgf: (TS22, RNA in situ) PMID:14681479
- Crem (cAMP responsive element modulator): (TS17, RNA in situ) PMID:15618518
- Mmab: (TS17, RNA in situ) PMID:23022071
- Sertad2: (TS18, RNA in situ) PMID:15618518; (TS17, RNA in situ) PMID:15618518; 1 more
- Nampt: (TS22, RNA in situ) PMID:14681479
- Oip5os1: (TS22, RNA in situ) PMID:29887379
- Cad: (TS22, RNA in situ) PMID:14681479
- Pja1: (TS17, RNA in situ) PMID:15618518; (TS21, RNA in situ) PMID:15618518
- Atp5f1a: (TS22, RNA in situ) PMID:14681479
- Acot4: (TS22, RNA in situ) PMID:14681479
- Pou4f3: (TS21, RNA in situ) PMID:15618518
- Lpar2: (TS20, RNA in situ) PMID:18924241
- Acp1: (TS22, RNA in situ) PMID:14681479
- Ephb6: (TS22, RNA in situ) PMID:14681479
- Tdrd7: (TS24, RNA in situ) PMID:15226823; (TS28, RNA in situ) PMID:15226823
- Folr1: (TS22, RNA in situ) PMID:14681479
- Ube3b: (TS22, RNA in situ) PMID:14681479
- Myot: (TS16, immunohistochemistry) PMID:11335118
- Ngfr: (TS22, RNA in situ) PMID:14681479; (TS28, RNA in situ) PMID:15226823
- Tbx5: (TS17, RNA in situ) PMID:15618518; (TS27, RNA in situ) PMID:15618518; 1 more
- Coxfa4: (TS22, RNA in situ) PMID:14681479
- Pla2g15: (TS22, RNA in situ) PMID:14681479
- Skor1: (TS22, RNA in situ) PMID:17292623
- Zfp566 (zinc finger protein 566): (TS27, RNA in situ) PMID:15618518
- Gmds: (TS22, RNA in situ) PMID:14681479
- Bcl11b: (TS21, RNA in situ) PMID:15618518; (TS27, RNA in situ) PMID:15618518
- Creb3 (cAMP responsive element binding protein 3): (TS18, RNA in situ) PMID:15618518; (TS27, RNA in situ) PMID:15618518; 2 more
- Acat2: (TS22, RNA in situ) PMID:14681479
- Tfeb: (TS17, RNA in situ) PMID:15618518; (TS16, RNA in situ) PMID:15618518; 2 more
- Abcg4: (TS22, RNA in situ) PMID:14681479
- Chat: (TS22, RNA in situ) PMID:14681479
- Cenpw: (TS28, RNA in situ) PMID:15226823
- Pgk1: (TS22, RNA in situ) PMID:14681479
- Meis3: (TS17, RNA in situ) PMID:15618518; (TS18, RNA in situ) PMID:15618518; 1 more
- Abcg5: (TS22, RNA in situ) PMID:14681479
- Irf6: (TS16, RNA in situ) PMID:15618518; (TS17, RNA in situ) PMID:15618518
- Acsl6: (TS22, RNA in situ) PMID:14681479
- Fam3c: (TS28, RNA in situ) PMID:15226823
- Ssrp1: (TS21, RNA in situ) PMID:15618518; (TS16, RNA in situ) PMID:15618518; 2 more
- Zhx3 (zinc fingers and homeoboxes 3): (TS17, RNA in situ) PMID:15618518; (TS18, RNA in situ) PMID:15618518; 1 more
- Extl3 (exostosin-like glycosyltransferase 3): (TS22, RNA in situ) PMID:14681479
- Agpat4: (TS22, RNA in situ) PMID:14681479
- Pcbp3: (TS22, RNA in situ) PMID:14681479; (TS22, RNA in situ) PMID:12466854; 1 more
- Asz1: (TS16, RNA in situ) PMID:15618518; (TS17, RNA in situ) PMID:15618518
- Rrm2 (ribonucleotide reductase M2): (TS22, RNA in situ) PMID:14681479
- Chst11: (TS22, RNA in situ) PMID:14681479
- Stk16: (TS28, RNA in situ) PMID:15226823
- Acadl: (TS22, RNA in situ) PMID:14681479
- Klf7: (TS27, RNA in situ) PMID:15618518; (TS21, RNA in situ) PMID:15618518
- Als2: (TS17, RNA in situ) PMID:19563800
- Abtb2: (TS21, RNA in situ) PMID:15618518; (TS17, RNA in situ) PMID:15618518
- Chrna4: (TS22, RNA in situ) PMID:14681479
- Hmga1: (TS17, RNA in situ) PMID:8957086; (TS20, RNA in situ) PMID:8957086
- Smad4: (TS17, RNA in situ) PMID:15618518; (TS27, RNA in situ) PMID:15618518
- Aldh2: (TS22, RNA in situ) PMID:14681479
- Pycr2: (TS22, RNA in situ) PMID:14681479
- Arg2: (TS22, RNA in situ) PMID:14681479
- Zswim6: (TS27, immunohistochemistry) PMID:25105228; (TS21, immunohistochemistry) PMID:25105228
- Plxnb1 (plexin B1): (TS22, RNA in situ) PMID:14681479
- Ablim2: (TS23, RNA in situ) PMID:17194709
- Tmcc1: (TS20, RNA in situ) PMID:15953540
- Cyp17a1: (TS26, immunohistochemistry) PMID:7588260
- Plxna1: (TS27, RNA in situ) PMID:15618518; (TS21, RNA in situ) PMID:15618518; 3 more
- Slc16a14: (TS22, RNA in situ) PMID:14681479
- Pde3b: (TS22, RNA in situ) PMID:14681479
- Shc4: (TS20, immunohistochemistry) PMID:21117147; (TS22, immunohistochemistry) PMID:21117147
- Ptk2: (TS24, RNA in situ) PMID:15226823
- Parva: (TS22, RNA in situ) PMID:14681479
- Dr1: (TS17, RNA in situ) PMID:15618518; (TS24, RNA in situ) PMID:15226823; 1 more
- Zbtb7b: (TS17, RNA in situ) PMID:15618518; (TS21, RNA in situ) PMID:15618518; 1 more
- Gcat: (TS22, RNA in situ) PMID:14681479
- Camk1d: (TS24, RNA in situ) PMID:15226823
- Cd81: (TS22, RNA in situ) PMID:14681479
- Hs3st4: (TS22, RNA in situ) PMID:14681479
- Carf (calcium response factor): (TS28, RNA in situ) PMID:15226823
- Phip: (TS21, RNA in situ) PMID:15618518; (TS17, RNA in situ) PMID:15618518
- Prom1: (TS20, knock-in reporter) PMID:19718438
- Kdm4a: (TS17, RNA in situ) PMID:15618518; (TS21, RNA in situ) PMID:15618518
- Mgat3: (TS22, RNA in situ) PMID:14681479
- Gmfb: (TS28, RNA in situ) PMID:15226823
- Zfhx3: (TS17, RNA in situ) PMID:15618518; (TS27, RNA in situ) PMID:15618518; 2 more
- Dach1: (TS21, RNA in situ) PMID:15328020
- Bop1: (TS17, RNA in situ) PMID:15618518
- Ldhc: (TS22, RNA in situ) PMID:14681479
- Rnf180: (TS16, RNA in situ) PMID:15618518; (TS17, RNA in situ) PMID:15618518
- Pds5b: (TS22, RNA in situ) PMID:14681479
- 4930555K19Rik: (TS17, RNA in situ) PMID:15618518
- Klf17: (TS17, RNA in situ) PMID:15618518; (TS21, RNA in situ) PMID:15618518
- Zfp160: (TS17, RNA in situ) PMID:15618518; (TS18, RNA in situ) PMID:15618518
- Cnot4: (TS28, RNA in situ) PMID:15226823; (TS18, RNA in situ) PMID:15618518; 1 more
- Zkscan6 (zinc finger with KRAB and SCAN domains 6): (TS16, RNA in situ) PMID:15618518; (TS18, RNA in situ) PMID:15618518
- Aldoa: (TS22, RNA in situ) PMID:14681479
- Ache: (TS22, RNA in situ) PMID:14681479
- Sptlc2 (serine palmitoyltransferase, long chain base subunit 2): (TS22, RNA in situ) PMID:14681479
- Yars1: (TS22, RNA in situ) PMID:14681479
- Nab1: (TS17, RNA in situ) PMID:15618518
- Nkx2-4: (TS22, RNA in situ) PMID:14681479
- P2ry12: (TS15, immunohistochemistry) PMID:33188776
- Wnt9b: (TS24, RNA in situ) PMID:12573259; (TS22, RNA in situ) PMID:14681479
- Onecut2: (TS15, RNA in situ) PMID:12971999
- Apbb1: (TS22, RNA in situ) PMID:26258302; (TS22, RNA in situ) PMID:14681479
- Setd5: (TS22, RNA in situ) PMID:14681479
- Ndufb8: (TS22, RNA in situ) PMID:14681479
- Cacna2d2: (TS21, RNA in situ) PMID:15331424
- Rnf113a1: (TS16, RNA in situ) PMID:15618518; (TS21, RNA in situ) PMID:15618518; 1 more
- Nudt21: (TS22, RNA in situ) PMID:14681479
- Junb: (TS21, RNA in situ) PMID:15618518
- Mpc1: (TS28, RNA in situ) PMID:15226823
- Atp1a3: (TS22, RNA in situ) PMID:14681479
- B3galt1: (TS22, RNA in situ) PMID:14681479
- Tgds: (TS22, RNA in situ) PMID:14681479
- Upf3b: (TS17, RNA in situ) PMID:23821644
- Gpd1l: (TS22, RNA in situ) PMID:14681479
- Wnt10a (WNT family member 10A): (TS22, RNA in situ) PMID:14681479; (TS20, RNA in situ) PMID:15226823; 1 more
- Dcun1d1: (TS17, RNA in situ) PMID:15618518; (TS18, RNA in situ) PMID:15618518
- Klf2: (TS17, RNA in situ) PMID:15618518
- Foxe3: (TS22, RNA in situ) PMID:14681479
- Ehhadh: (TS22, RNA in situ) PMID:14681479
- Fgf13: (TS25, RNA in situ) PMID:8790420; (TS27, RNA in situ) PMID:8790420; 4 more
- Hoxc6: (TS20, RNA in situ); (TS22, RNA in situ) PMID:14681479
- Akt2: (TS24, RNA in situ) PMID:9620559
- Msx1: (TS27, RNA in situ) PMID:15618518; (TS14, RNA in situ) PMID:16712836; 2 more
- Arf3: (TS22, RNA in situ) PMID:14681479
- Hs3st3b1: (TS22, RNA in situ) PMID:14681479
- Rlf: (TS17, RNA in situ) PMID:15618518; (TS21, RNA in situ) PMID:15618518
- Syt1: (TS22, RNA in situ) PMID:14681479; (TS28, RNA in situ) PMID:15226823
- Scg2: (TS28, RNA in situ) PMID:15226823; (TS22, RNA in situ) PMID:14681479; 1 more
- Mllt10: (TS17, RNA in situ) PMID:15618518
- Prdx3: (TS22, RNA in situ) PMID:14681479
- Ccnd2: (TS22, RNA in situ) PMID:14681479
- Fam181b: (TS17, RNA in situ) PMID:26238476
- Cbfb: (TS22, RNA in situ) PMID:14681479
- Ube2g2: (TS22, RNA in situ) PMID:14681479
- Zxdc: (TS18, RNA in situ) PMID:15618518; (TS21, RNA in situ) PMID:15618518; 1 more
- Sephs1: (TS28, RNA in situ) PMID:15226823
- Mbp: (TS19, RNA in situ) PMID:9736652
- Mapkbp1: (TS22, RNA in situ) PMID:14681479
- Slc27a1: (TS22, RNA in situ) PMID:14681479
- Otx2: (TS21, RNA in situ) PMID:15618518; (TS27, RNA in situ) PMID:15618518; 2 more
- Fxn: (TS16, RNA in situ) PMID:9331900
- Upf3a (UPF3 regulator of nonsense transcripts homolog A (yeast)): (TS17, RNA in situ) PMID:23821644
- Csrp2: (TS27, RNA in situ) PMID:15618518; (TS17, RNA in situ) PMID:15618518; 2 more
- Cyp51: (TS22, RNA in situ) PMID:14681479
- Gapvd1: (TS23, RNA in situ) PMID:21267068
- Kifc1: (TS22, RNA in situ) PMID:14681479
- Gtf2a1: (TS17, RNA in situ) PMID:15618518; (TS18, RNA in situ) PMID:15618518
- Tapbp: (TS28, RNA in situ) PMID:15226823
- Hoxb1: (TS17, immunohistochemistry) PMID:11076756; (TS21, RNA in situ) PMID:15618518
- Anapc2: (TS28, RNA in situ) PMID:15226823
- Ackr1: (TS28, RNA in situ) PMID:15226823
- Sdhd: (TS22, RNA in situ) PMID:14681479
- Pdxp: (TS22, RNA in situ) PMID:14681479
- Parvb: (TS22, RNA in situ) PMID:14681479
- Ilf3: (TS24, RNA in situ) PMID:15226823
- Pde9a: (TS22, RNA in situ) PMID:14681479
- Cox7a2 (cytochrome c oxidase subunit 7A2): (TS22, RNA in situ) PMID:14681479
- Sertad4b (SERTA domain containing 4B): (TS22, RNA in situ) PMID:14681479
- Gmpr: (TS22, RNA in situ) PMID:14681479
- Pip5kl1: (TS22, RNA in situ) PMID:14681479
- Sdhc: (TS22, RNA in situ) PMID:14681479
- Fancc: (TS24, RNA in situ) PMID:15226823
- Srgap3: (TS22, RNA in situ) PMID:14681479; (TS28, RNA in situ) PMID:15226823; 1 more
- Unk: (TS24, RNA in situ) PMID:15226823; (TS23, immunohistochemistry) PMID:25737280
- Lims2: (TS18, RNA in situ) PMID:15618518; (TS17, RNA in situ) PMID:15618518; 1 more
- Ibtk: (TS17, RNA in situ) PMID:15618518; (TS18, RNA in situ) PMID:15618518
- Rad23b: (TS28, RNA in situ) PMID:15226823
- Ip6k1: (TS22, RNA in situ) PMID:14681479
- Zfp90: (TS17, RNA in situ) PMID:15618518
- Uncx: (TS17, RNA in situ) PMID:15618518; (TS22, RNA in situ) PMID:14681479
- Kpna4: (TS22, RNA in situ) PMID:14681479
- Spag5: (TS22, RNA in situ) PMID:14681479
- Hprt1: (TS22, RNA in situ) PMID:14681479
- Tax1bp1: (TS28, RNA in situ) PMID:15226823
- Dck: (TS22, RNA in situ) PMID:14681479
- Cacna1a: (TS23, RNA in situ) PMID:21267068
- Npas3: (TS17, RNA in situ) PMID:15618518; (TS17, RNA in situ) PMID:10534623; 2 more
- Ap2m1: (TS22, RNA in situ) PMID:14681479
- Pdha1: (TS23, immunohistochemistry) PMID:7510589; (TS19, immunohistochemistry) PMID:7510589; 1 more
- Ndufs3: (TS22, RNA in situ) PMID:14681479
- Cyb5r1: (TS22, RNA in situ) PMID:14681479
- Pde2a: (TS22, RNA in situ) PMID:14681479
- Nos1: (TS24, immunohistochemistry) PMID:9237484; (TS26, immunohistochemistry) PMID:9237484; 5 more
- Zfp937: (TS17, RNA in situ) PMID:15618518; (TS18, RNA in situ) PMID:15618518
- Med30: (TS17, RNA in situ) PMID:26238476
- Chmp6: (TS17, immunohistochemistry) PMID:37573008; (TS15, immunohistochemistry) PMID:37573008
- Nfkbiz: (TS18, RNA in situ) PMID:15618518; (TS17, RNA in situ) PMID:15618518
- Elk1: (TS22, RNA in situ) PMID:14681479; (TS17, RNA in situ) PMID:15618518
- Chst15: (TS22, RNA in situ) PMID:14681479
- Vps37b: (TS28, RNA in situ) PMID:15226823
- Ms4a3: (TS24, immunohistochemistry) PMID:15704002; (TS16, immunohistochemistry) PMID:15704002; 1 more
- Mthfd2: (TS22, RNA in situ) PMID:14681479
- Hoxa4: (TS20, RNA in situ) PMID:2576400; (TS20, RNA in situ); 1 more
- Mir124a-3 (microRNA 124a-3): (TS20, RNA in situ) PMID:20558326; (TS17, RNA in situ) PMID:16369549
- Zscan2: (TS17, RNA in situ) PMID:15618518
- Cttn: (TS27, RNA in situ) PMID:15618518; (TS21, RNA in situ) PMID:15618518; 1 more
- Krabd3: (TS17, RNA in situ) PMID:15618518; (TS27, RNA in situ) PMID:15618518
- Ptpn4: (TS21, RT-PCR) PMID:7804149
- Dlk1: (TS22, RNA in situ) PMID:14681479; (TS17, RNA in situ) PMID:26238476
- Inpp4a (inositol polyphosphate-4-phosphatase, type I): (TS22, RNA in situ) PMID:14681479
- Tcf7l1: (TS27, RNA in situ) PMID:15618518; (TS22, RNA in situ) PMID:14681479; 3 more
- Tacc2: (TS24, RNA in situ) PMID:15226823; (TS28, RNA in situ) PMID:15226823; 3 more
- Galnt7: (TS22, RNA in situ) PMID:14681479
- Cdh4: (TS24, RNA in situ) PMID:15226823; (TS22, RNA in situ) PMID:14681479
- Aldh7a1: (TS22, RNA in situ) PMID:14681479
- Dnajc16 (DnaJ heat shock protein family (Hsp40) member C16): (TS22, RNA in situ) PMID:14681479
- Fance: (TS24, RNA in situ) PMID:15226823
- Exoc2: (TS18, RNA in situ) PMID:15618518; (TS16, RNA in situ) PMID:15618518
- Slco1a5: (TS22, RNA in situ) PMID:14681479
- Mthfsl: (TS22, RNA in situ) PMID:14681479
- Vim (vimentin): (TS22, RNA in situ) PMID:14681479
- Hoxa11: (TS18, RNA in situ) PMID:15618518; (TS17, RNA in situ) PMID:15618518; 1 more
- Phf1: (TS17, RNA in situ) PMID:15618518
- Rfx4: (TS17, RNA in situ) PMID:12925582; (TS27, RNA in situ) PMID:15618518; 1 more
- Fzd7: (TS20, RNA in situ) PMID:15226823; (TS22, RNA in situ) PMID:14681479; 1 more
- Syt2: (TS22, RNA in situ) PMID:14681479
- Hes3: (TS22, RNA in situ) PMID:14681479; (TS21, RNA in situ) PMID:15618518
- Zfp35: (TS17, RNA in situ) PMID:15618518
- Iqgap2: (TS23, RNA in situ) PMID:15457341; (TS21, RNA in situ) PMID:15457341; 4 more
- Ptp4a1: (TS20, RNA in situ) PMID:10194868; (TS26, RNA in situ) PMID:10194868
- Cript: (TS28, RNA in situ) PMID:15226823
- Entpd3: (TS22, RNA in situ) PMID:14681479
- Neurod6: (TS27, RNA in situ) PMID:15618518; (TS22, RNA in situ) PMID:14681479; 6 more
- Trim13: (TS17, RNA in situ) PMID:15618518; (TS27, RNA in situ) PMID:15618518
- Rrm2b: (TS22, RNA in situ) PMID:14681479
- Pappa2: (TS22, RNA in situ) PMID:14681479
- Arl3: (TS28, RNA in situ) PMID:15226823
- Rcan1: (TS17, RNA in situ) PMID:11231093; (TS22, RNA in situ) PMID:14681479; 2 more
- Penk: (TS22, RNA in situ) PMID:14681479
- Kcnj15: (TS22, RNA in situ) PMID:14681479
- Cavin1: (TS17, RNA in situ) PMID:15618518
- Ccna2: (TS22, RNA in situ) PMID:14681479
- Nova1: (TS27, immunohistochemistry) PMID:9789075
- Bicral: (TS22, RNA in situ) PMID:14681479
- Fzd1: (TS24, RNA in situ) PMID:15226823; (TS22, RNA in situ) PMID:14681479
- Snhg8: (TS28, RNA in situ) PMID:15226823; (TS22, RNA in situ) PMID:14681479
- Pitx1 (paired-like homeodomain transcription factor 1): (TS22, RNA in situ) PMID:14681479
- Plch1: (TS24, RNA in situ) PMID:15226823; (TS22, RNA in situ) PMID:14681479
- Gak: (TS24, RNA in situ) PMID:15226823
- Akr1b1: (TS24, RNA in situ) PMID:15226823; (TS28, RNA in situ) PMID:15226823; 1 more
- Pitpnm2: (TS28, RNA in situ) PMID:15226823
- Pde1a: (TS22, RNA in situ) PMID:14681479
- Tle1: (TS22, RNA in situ) PMID:14681479
- Kdm3b: (TS28, RNA in situ) PMID:15226823
- Zfp580: (TS18, RNA in situ) PMID:15618518; (TS17, RNA in situ) PMID:15618518
- Ifit1: (TS22, RNA in situ) PMID:14681479
- Pnp: (TS22, RNA in situ) PMID:14681479
- Svop: (TS22, RNA in situ) PMID:14681479
- Smad5: (TS22, RNA in situ) PMID:14681479
- Traip: (TS24, RNA in situ) PMID:15226823
- Gpt: (TS22, RNA in situ) PMID:14681479
- Dmrta2 (doublesex and mab-3 related transcription factor like family A2): (TS22, RNA in situ) PMID:14681479
- Mycn: (TS21, RNA in situ) PMID:1459449; (TS15, RNA in situ) PMID:11756639; 3 more
- Adcy8: (TS22, RNA in situ) PMID:14681479
- Adamts1: (TS22, RNA in situ) PMID:14681479
- Zfp354b: (TS17, RNA in situ) PMID:15618518; (TS18, RNA in situ) PMID:15618518
- Mir9-2hg: (TS22, RNA in situ) PMID:14681479
- Sord: (TS22, RNA in situ) PMID:14681479
- Hoxb13: (TS17, RNA in situ) PMID:15618518
- Mycl: (TS27, RNA in situ) PMID:15618518; (TS21, RNA in situ) PMID:15618518
- B4galt7: (TS28, RNA in situ) PMID:15226823
- Tfap2c (transcription factor AP-2, gamma): (TS21, RNA in situ) PMID:15618518
- Ttc7b: (TS24, RNA in situ) PMID:15226823
- Hmx3: (TS18, RNA in situ) PMID:15618518; (TS16, RNA in situ) PMID:15618518; 5 more
- Onecut1: (TS14, RNA in situ) PMID:9441665; (TS21, RNA in situ) PMID:15618518
- Rgma: (TS17, RNA in situ) PMID:14678836; (TS15, RNA in situ) PMID:14678836; 1 more
- Zmat5: (TS17, RNA in situ) PMID:15618518
- Cd2bp2: (TS22, RNA in situ) PMID:26082520
- Oat: (TS22, RNA in situ) PMID:14681479
- L1cam: (TS22, RNA in situ) PMID:14681479
- Mnx1: (TS27, RNA in situ) PMID:15618518; (TS21, RNA in situ) PMID:15618518
- Cdca8: (TS28, RNA in situ) PMID:15226823
- Wapl: (TS22, RNA in situ) PMID:14681479
- Mapk8ip2: (TS22, RNA in situ) PMID:14681479
- Inmt: (TS22, RNA in situ) PMID:14681479
- Cryzl1: (TS22, RNA in situ) PMID:14681479
- Ror1: (TS22, RNA in situ) PMID:14681479
- Igbp1b: (TS17, RNA in situ) PMID:15618518; (TS16, RNA in situ) PMID:15618518
- Akt1: (TS24, RNA in situ) PMID:9620559
- Foxj3: (TS17, RNA in situ) PMID:15618518; (TS18, RNA in situ) PMID:15618518
- Rnf32: (TS17, RNA in situ) PMID:15618518
- Ogt: (TS22, RNA in situ) PMID:14681479
- Pak4: (TS22, RNA in situ) PMID:14681479
- Mef2a: (TS27, RNA in situ) PMID:15618518; (TS17, RNA in situ) PMID:15618518; 1 more
- Pank3: (TS28, RNA in situ) PMID:15226823; (TS22, RNA in situ) PMID:14681479
- Plekhf2: (TS18, RNA in situ) PMID:15618518; (TS17, RNA in situ) PMID:15618518
- Lrrc14 (leucine rich repeat containing 14): (TS16, RNA in situ) PMID:19720120
- Gsc2: (TS17, RNA in situ) PMID:15618518
- Trafd1: (TS28, RNA in situ) PMID:15226823
- Dpysl3 (dihydropyrimidinase-like 3): (TS22, RNA in situ) PMID:14681479; (TS28, RNA in situ) PMID:15226823; 1 more
- Srpk1: (TS22, RNA in situ) PMID:14681479
- Cbr1: (TS22, RNA in situ) PMID:14681479
- Pcgf2: (TS17, RNA in situ) PMID:15618518
- Limd1: (TS17, RNA in situ) PMID:15618518
- Twf1: (TS22, RNA in situ) PMID:14681479
- Klf4: (TS17, RNA in situ) PMID:15618518
- Sox8: (TS15, knock-in reporter) PMID:11564878; (TS22, knock-in reporter) PMID:11564878
- Polr2a: (TS22, RNA in situ) PMID:14681479; (TS28, RNA in situ) PMID:15226823
- Pkmyt1: (TS28, RNA in situ) PMID:15226823
- G3bp1: (TS22, RNA in situ) PMID:14681479; (TS24, RNA in situ) PMID:15226823; 1 more
- Rnf112: (TS17, RNA in situ) PMID:15618518
- B3galt2 (UDP-Gal:betaGlcNAc beta 1,3-galactosyltransferase, polypeptide 2): (TS22, RNA in situ) PMID:14681479
- Prkar2a: (TS28, RNA in situ) PMID:15226823
- Xylt2: (TS22, RNA in situ) PMID:14681479
- Sdha: (TS22, RNA in situ) PMID:14681479
- Sox12: (TS22, RNA in situ) PMID:18403418; (TS20, RNA in situ) PMID:18403418; 2 more
- Chkb (choline kinase beta): (TS22, RNA in situ) PMID:14681479
- Kitl: (TS22, RNA in situ) PMID:14681479; (TS24, RNA in situ) PMID:15226823
- Samd3: (TS22, RNA in situ) PMID:14681479
- Patz1: (TS15, RNA in situ) PMID:22886576; (TS22, RNA in situ) PMID:14681479; 2 more
- Zic5: (TS21, RNA in situ) PMID:15618518; (TS27, RNA in situ) PMID:15618518
- Zbtb35: (TS16, RNA in situ) PMID:15618518; (TS17, RNA in situ) PMID:15618518
- Cenpt: (TS28, RNA in situ) PMID:15226823
- Cox7a2l (cytochrome c oxidase subunit 7A2 like): (TS22, RNA in situ) PMID:14681479
- Epha5 (Eph receptor A5): (TS22, RNA in situ) PMID:14681479
- Eno2: (TS22, RNA in situ) PMID:17626619; (TS22, RNA in situ) PMID:14681479
- Ahnak: (TS20, RNA in situ) PMID:11284963
- Ddc: (TS22, RNA in situ) PMID:14681479
- Pcid2: (TS24, RNA in situ) PMID:15226823
- Septin3: (TS20, RNA in situ) PMID:10446280; (TS19, RNA in situ) PMID:10446280
- Pip5k1c: (TS22, RNA in situ) PMID:14681479
- Syt5: (TS22, RNA in situ) PMID:14681479
- Prdm4: (TS17, RNA in situ) PMID:15618518
- Irf5: (TS18, RNA in situ) PMID:15618518; (TS17, RNA in situ) PMID:15618518
- Mms19 (MMS19 cytosolic iron-sulfur assembly component): (TS28, RNA in situ) PMID:15226823; (TS24, RNA in situ) PMID:15226823
- Plp1 (proteolipid protein (myelin) 1): (TS20, RNA in situ) PMID:9373029; (TS16, RNA in situ) PMID:1737990; 3 more
- Phf12: (TS18, RNA in situ) PMID:15618518; (TS17, RNA in situ) PMID:15618518
- Zfp516: (TS22, RNA in situ) PMID:14681479
- Atp5f1d: (TS22, RNA in situ) PMID:14681479
- Foxp3: (TS18, RNA in situ) PMID:15618518; (TS17, RNA in situ) PMID:15618518
- Erdr1y: (TS28, RNA in situ) PMID:15226823
- Fastkd1 (FAST kinase domains 1): (TS28, RNA in situ) PMID:15226823
- Zfp661: (TS17, RNA in situ) PMID:15618518
- Frs3: (TS19, RNA in situ) PMID:15094036; (TS21, RT-PCR) PMID:26341559
- Foxj1: (TS27, RNA in situ) PMID:15618518; (TS15, RNA in situ) PMID:15504371; 2 more
- Zfp638 (zinc finger protein 638): (TS17, RNA in situ) PMID:15618518; (TS21, RNA in situ) PMID:15618518; 1 more
- Elovl6: (TS22, RNA in situ) PMID:14681479
- Papss1 (3'-phosphoadenosine 5'-phosphosulfate synthase 1): (TS22, RNA in situ) PMID:14681479
- Mmp3: (TS17, RNA in situ) PMID:14720510
- Snhg11: (TS28, RNA in situ) PMID:15226823
- Cdk11b: (TS22, RNA in situ) PMID:14681479
- Brd3: (TS27, RNA in situ) PMID:15618518; (TS17, RNA in situ) PMID:15618518; 1 more
- Islr2: (TS22, RNA in situ) PMID:14681479
- Pikfyve: (TS17, RNA in situ) PMID:15618518
- Acad9: (TS22, RNA in situ) PMID:14681479
- Gnpat: (TS22, RNA in situ) PMID:14681479
- Ninj1: (TS23, RNA in situ) PMID:21267068
- Zfp871: (TS17, RNA in situ) PMID:15618518; (TS18, RNA in situ) PMID:15618518
- Kcnv2: (TS28, RNA in situ) PMID:15226823
- Crabp1 (cellular retinoic acid binding protein I): (TS14, RNA in situ) PMID:1849812; (TS22, RNA in situ) PMID:14681479; 2 more
- Pigp: (TS22, RNA in situ) PMID:14681479
- Kifc2: (TS22, RNA in situ) PMID:14681479
- Ovol1 (ovo like zinc finger 1): (TS17, RNA in situ) PMID:15618518; (TS18, RNA in situ) PMID:15618518
- Nrep: (TS28, RNA in situ) PMID:15226823; (TS24, RNA in situ) PMID:15226823
- Slc16a7: (TS22, RNA in situ) PMID:14681479
- Zfp426: (TS17, RNA in situ) PMID:15618518; (TS18, RNA in situ) PMID:15618518
- Recql4: (TS22, RNA in situ) PMID:14681479
- Zfp101: (TS17, RNA in situ) PMID:15618518
- Fgf17: (TS15, immunohistochemistry) PMID:20843859; (TS22, RNA in situ) PMID:14681479
- Zfp473: (TS17, RNA in situ) PMID:15618518; (TS18, RNA in situ) PMID:15618518
- Eif5: (TS21, RNA in situ) PMID:15618518; (TS17, RNA in situ) PMID:15618518
- Selenop: (TS17, RNA in situ) PMID:18956332; (TS20, RNA in situ) PMID:18956332; 2 more
- Ddx3x: (TS19, RNA in situ) PMID:8948440; (TS22, RNA in situ) PMID:14681479
- Zkscan14: (TS17, RNA in situ) PMID:15618518
- Cstb: (TS22, RNA in situ) PMID:14681479
- Chst1: (TS22, RNA in situ) PMID:14681479
- Dmpk: (TS16, RNA in situ) PMID:12915312
- Rnf19a: (TS16, RNA in situ) PMID:15618518; (TS27, RNA in situ) PMID:15618518; 1 more
- Plcb4 (phospholipase C, beta 4): (TS22, RNA in situ) PMID:14681479
- Zfp189: (TS18, RNA in situ) PMID:15618518; (TS17, RNA in situ) PMID:15618518
- Klf11: (TS17, RNA in situ) PMID:15618518; (TS18, RNA in situ) PMID:15618518; 1 more
- Hoxb8: (TS21, RNA in situ) PMID:15618518; (TS20, RNA in situ) PMID:7915631; 1 more
- Stat3: (TS28, RNA in situ) PMID:15226823; (TS21, RNA in situ) PMID:15618518; 2 more
- Baz2a: (TS21, RNA in situ) PMID:15618518; (TS27, RNA in situ) PMID:15618518; 1 more
- Trim14: (TS21, RNA in situ) PMID:15618518; (TS17, RNA in situ) PMID:15618518
- Zc3h8: (TS16, RNA in situ) PMID:15618518; (TS17, RNA in situ) PMID:15618518
- Cyp26b1: (TS22, RNA in situ) PMID:14681479
- Hmgb3: (TS24, RNA in situ) PMID:15226823; (TS17, RNA in situ) PMID:15618518; 2 more
- Dcc: (TS21, RNA in situ) PMID:9441666; (TS15, RNA in situ) PMID:9441666; 3 more

Identifier: EMAPA:16470
Parent terms: part of nervous system
Child terms with annotated genes: future spinal cord (2704); central nervous system ganglion (3855); tail central nervous system (99); brain (11319); central nervous system nerve (17); spinal cord (6370); meninges (2225); floor plate (432); central nervous system roof plate (1959); central nervous system vascular element (197); ventricular layer (3842); neural plate (500); white matter (379); primitive meninges (11); gray matter (7457); ependyma (133); neuraxis flexure (4); alar plate (5440); basal plate (2795); glia limitans (1)
